GOBP_POSITIVE_REGULATION_OF_MOLECULAR_FUNCTION
Mus musculus, MSigDB 2026.2.Mm, GO biological process

positive regulation of molecular function

Exact source: GO:0044093

Members (564):
Abi1, Abi2, Abi3, Abr, Acr, Adcy1, Adcy10, Adcy2, Adcy3, Adcy4, Adcy7, Adcy8, Adcyap1, Adipoq, Adnp, Adora2b, Adrb1, Adrb2, Agap2, Ager, Agrn, Agt, Agtr1a, Ahsa1, Ajuba,
Akap13, Akap5, Akirin2, Akt1, Akt2, Alox5, Als2, Amigo1, Amph, Angpt1, Antxr1, Apc2, Arap1, Arc, Arhgap11a, Arhgap24, Arhgap35, Arhgap42, Arhgef16, Arhgef19, Arhgef5, Arhgef7, Arrdc3, Arrdc4, Asap3,
Asic2, Asph, Atp2a1, Atp7a, Atpsckmt, Axin1, Axin2, Azin2, B3gat3, Bcar3, Bcas3, Bcl2, Bcr, Bin1, Bmi1, Bmp2, Bmp4, Btg1, C1qtnf9, Cab39, Cacna1c, Cacna1d, Cacna2d1, Cacnb3, Cacnb4,
Cacng2, Cacng3, Cacng4, Cacng8, Cacul1, Calca, Camk2b, Camkk1, Camkk2, Capzb, Card10, Casq1, Casr, Cass4, Cav1, Ccdc125, Ccdc88a, Ccn1, Ccnb1, Ccny, Ccs, Cdc14b, Cdc20, Cdc25b, Cdc42,
Cdc6, Cdk5, Cdk5r1, Cdk5r2, Cdk5rap1, Cdkn1a, Cdkn1b, Ceacam1, Cemip, Cenpe, Chp1, Chp2, Chrna3, Chrna7, Chtf18, Chtf8, Chtop, Cib1, Cimap3, Clcn2, Clps, Cnksr3, Coa8, Cops8, Coro1c,
Cracr2a, Creb3, Cripto, Crk, Crkl, Csf1, Csf1r, Csk, Ctss, Cxcr2, Cyba, Dab1, Dab2ip, Dag1, Daxx, Ddah1, Ddr2, Ddx11, Dennd1a, Dennd1b, Dlg1, Dnajb11, Dnajb2, Dnajc24, Dnajc9,
Dnm2, Dock10, Dock11, Dock8, Dock9, Dok7, Dph3, Drd1, Drd2, Dscc1, Dstyk, Dusp12, Dvl2, Ect2, Edn1, Ednra, Eef1a2, Egf, Ehd3, Eif2b1, Eif2b4, Eif2s1, Epha2, Epm2aip1, Epo,
Erbb2, Ereg, Esr1, Etaa1, Evi5, Evi5l, Ezh2, F2rl1, Fabp1, Fcer1a, Fdx1, Fgd2, Fgd4, Fgf1, Fgf10, Fgf13, Fgf14, Fgf18, Fgf2, Fgfr1, Fgfr2, Fgfr3, Fgfr4, Flt1, Foxc1,
Fxn, Fzd4, Fzd5, Fzd8, Fzr1, Gab1, Gas6, Gata3, Gch1, Ghr, Ghrhr, Gm2a, Gna13, Gnai2, Gnai3, Gnal, Gnao1, Gper1, Gpr39, Gprc5b, Gpsm1, Grhl3, Grn, Guca1a, Hcn1,
Hes1, Higd1a, Hipk1, Hipk2, Hipk3, Hmga2, Hnf1a, Hnrnpu, Hpca, Hsp90aa1, Hsp90ab1, Hspa8, Hsph1, Htr2a, Htr3a, Htr3b, Icam1, Igf1, Ighe, Igtp, Ikbkb, Il13, Il1b, Il1rn, Il3,
Ilk, Ip6k2, Iqgap1, Iqsec3, Irgm1, Irgm2, Itga2, Itga6, Itgb1, Itgb1bp1, Jak2, Jtb, Kalrn, Kcna1, Kcnc1, Kcnc2, Kcne1, Kcne2, Kcne3, Kcnj11, Kcnk3, Kctd7, Kif14, Kif5b, Kit,
Kitl, Kras, Lep, Lgals9, Lhcgr, Lilra5, Lmf1, Lmo4, Lrp8, Lrrc26, Lrrc38, Lrrc52, Lrrc55, Ltf, Lypla1, Maged1, Magi3, Map2k1, Map2k2, Map2k3, Map2k6, Map3k1, Map3k10, Map3k11, Map3k4,
Map3k5, Map3k7, Map4k2, Mapk14, Mapk3, Mapk8, Mapk8ip3, Mastl, Mex3b, Mid1ip1, Mmd, Mmd2, Mmut, Mrnip, Mst1r, Mt3, Mtmr9, Mtor, Mtss2, Myc, Myo5a, Myo9b, Napa, Ndel1, Nedd4l,
Nedd9, Nek10, Net1, Nf1, Ngb, Nipsnap2, Nlgn3, Nmt1, Nod1, Nos3, Notch2, Nox4, Npm1, Npm2, Nr4a2, Nrg1, Ntrk1, Ntsr1, Nvl, Odam, Orai1, P2rx7, Pabpn1, Park7, Pdcd10,
Pdgfb, Pdgfc, Pdgfrb, Pfkfb1, Phactr4, Pibf1, Pik3ca, Pik3cg, Pik3r5, Pik3r6, Pim1, Pip5k1a, Pirt, Pla2g5, Plcg2, Plin5, Plscr1, Plxnb1, Pnlip, Polg2, Pou4f1, Pou4f2, Ppia, Ppp1r3g, Ppp2r3c,
Prelid1, Prex1, Prkcd, Prkcz, Prkg1, Prl3d1, Prlr, Prss22, Prtn3, Psap, Psen1, Psenen, Psmd10, Ptafr, Ptk2b, Ptprc, Pxn, Rab11fip2, Rack1, Ralbp1, Ralgapa1, Ralgapa2, Ralgapb, Rangap1, Rap1a,
Rap1gap, Rap1gds1, Rapgef1, Rapgef2, Rapgef3, Rasgrf1, Rasgrp1, Rasgrp2, Rassf2, Rcc2, Rcn3, Reln, Rfc2, Rfc3, Rfc4, Rfc5, Rfk, Rgma, Rgn, Rgp1, Rgs1, Rgs10, Rgs14, Rgs16, Rgs4,
Rgs6, Rgs7, Rgs8, Rhoa, Rhoc, Rhog, Ric1, Ripk1, Ripk3, Ripor1, Ripor2, Ror2, Rpl5, Rps2, Rtn4r, S100a1, S100a10, S1pr1, Sash1, Scn1b, Scrib, Sdc4, Sdhaf4, Sema4d, Sesn2,
Setmar, Sez6, Sez6l, Sez6l2, Sfrp2, Sgsm3, Sh3bp1, Sipa1l1, Sirt1, Sirt2, Sirt3, Slc11a1, Slc1a1, Slc25a4, Slc37a4, Smad3, Snap25, Snx13, Snx18, Snx9, Sod1, Spatc1l, Spdya, Spdye4a, Src,
Srcin1, Srgap2, Ssbp1, Stac, Stac2, Stac3, Stil, Stim1, Stim2, Stimate, Stk11, Stox1, Strada, Stradb, Strit1, Stx4a, Syap1, Syde1, Syk, Syngr3, Tab1, Tab2, Tank, Taok3, Tbc1d2,
Tbc1d20, Tbc1d30, Tbc1d7, Tcaf1, Tcl1, Tead1, Tesc, Tgfb2, Thy1, Tiam1, Tigar, Timp2, Tirap, Tlr1, Tlr4, Tlr6, Tm9sf5, Tmem106b, Tnf, Tnnt2, Tnnt3, Tom1l1, Tor1aip1, Tor1aip2, Tpd52l1,
Tpm1, Tpx2, Traf2, Traf4, Traf6, Trim21, Trpc6, Tsacc, Tsc1, Txn1, Ube2s, Ucn, Unc119, Usp17le, Usp6nl, Usp9x, Vangl2, Vav1, Vegfc, Vipr2, Vldlr, Vmp1, Vsir, Wdr24, Wdr59,
Wnk2, Wnk3, Wnk4, Wnt3a, Wnt5a, Wnt9b, Wrn, Xrcc4, Zc3h15, Zc3hav1, Zdhhc21, Zeb2, Zfp622, Zfp91
